Set: PMC9388621-41598 2022 17111 MOESM1 ESM.xlsx-UP M3-symbol
Species: Homo sapiens
Database: Enrichr library Rummagene signatures
Study: PMC9388621
Set type: gene sets mined from supplementary tables of open-access papers
Resource: https://rummagene.com/

Labelled up (861):
ABO, ABRACL, ABTB3, ACAT2, ACOT8, ACTB, ACTG1, ACTN1, ACTR3, ADAM8, ADAMTS2, ADAMTS4, ADAMTSL2, ADORA2A, AGPAT1, AHCYL2, AIMP2, AK1, AK2, AKR1B1, ALG14, ALG3, ALPL, ANKRD22, ANKRD9,
ANLN, ANXA1, ANXA3, ANXA7, APLNR, APRT, AQP5, ARAF, AREG, ARF3, ARG1, ARG2, ARHGAP4, ARID3A, ARL8B, ARPC4, ARPC5L, ARPP19, ARRB1, ASF1B, ASRGL1, ASS1, ATOX1, ATP6V0E1, ATP6V1B2,
ATXN10, AURKA, AURKB, AVEN, AVIL, B3GALNT2, B3GNT5, B3GNT8, B4GALT5, BACE2, BAG3, BAIAP2L1, BAK1, BASP1, BCAM, BCL2A1, BCL2L11, BCL3, BDKRB2, BHLHE40, BIN1, BIRC5, BLOC1S2, BMP7, BNC1,
BPNT2, BRINP1, BRMS1, BUB1, BUB1B, C1GALT1, C1QTNF6, C2CD2L, CA2, CACNG4, CALM1, CALM2, CALM3, CAMK2A, CAP1, CAPG, CAPN1, CAPRIN2, CARHSP1, CASP14, CASP3, CASP4, CASP5, CCAR2, CCDC141,
CCDC167, CCDC85C, CCL11, CCL13, CCL20, CCL21, CCL8, CCNA2, CCNB1, CCNB2, CCND2, CCR1, CD24, CD40, CD47, CD69, CDA, CDC34, CDC42EP3, CDCA2, CDCA3, CDCP1, CDH3, CDK1, CDK17,
CDV3, CEMIP2, CENPA, CENPE, CENPK, CENPN, CENPP, CENPW, CEP19, CEP55, CEP78, CFL1, CHI3L1, CHRNA3, CISD2, CITED4, CKAP2L, CKAP4, CKB, CKMT1A, CKMT1B, CKS2, CLCA2, CLCF1, CMAS,
CNFN, CNN2, CNN3, COL27A1, COMP, COMTD1, CORO1A, CORO2A, COTL1, COXFA4L2, CPEB2, CPXM2, CRABP1, CRYL1, CSE1L, CSF3R, CSRP2, CSTB, CTBP2, CTH, CTHRC1, CTPS1, CTSA, CWH43, CXCL1,
CXCL2, CXCL3, CYB5B, CYCS, CYP27B1, CYP51A1, DACT2, DAPK1, DCBLD1, DCBLD2, DCTPP1, DDX39A, DEGS2, DENND2C, DFFA, DHX32, DIAPH3, DLGAP5, DNAJB1, DNAJB11, DNAJB6, DNAJC15, DNASE1L1, DSC2, DSC3,
DSEL, DSG1, DSG3, DUS3L, DUSP2, DYNLL1, DYRK3, EAF1, ECT2, EFL1, EHBP1L1, EHD1, EIF1AX, EIF1AY, EIF2AK2, EIF2S1, EIF4E, EIF4G2, EIF5A, EIF5AL1, EIF6, ELF3, ELL2, ELOVL5, EMG1,
EN1, ENAH, ENDOD1, ENO1, EPHA2, EPHB3, EPS8L2, EPSTI1, EREG, ERICH1, ERO1A, ESM1, ETF1, ETHE1, ETS1, ETV2, ETV3, EXTL3, EZH2, FABP3, FABP4, FAM110A, FAM162A, FAM20B, FAM32A,
FAM81A, FAM89A, FANCD2, FBLIM1, FBXO45, FCER1A, FDFT1, FDPS, FHL3, FKBP10, FLT4, FLVCR2, FLYWCH2, FMNL2, FNDC1, FOS, FOSL1, FOXF1, FOXM1, FPGS, FSCN1, G3BP1, GABPA, GABRA1, GABRB3,
GAL, GAPDH, GARS1, GBE1, GCH1, GFRA2, GGCT, GJA1, GJB2, GJB6, GLO1, GLTP, GNA12, GNA15, GNAI1, GNAI3, GNG12, GNG5, GNG5B, GOLT1B, GOT2, GPC1, GPCPD1, GPR15LG, GPR171,
GPR65, GPR68, GPRC5A, GPSM2, GPT2, GPX1, GPX7, GRB2, GRHL3, GRN, GSPT1, GSTA1, GSTA2, GSTA3, GSTA5, GSTP1, GUSB, GYG1, GYS1, H2AZ1, HABP4, HAS3, HBEGF, HCK, HDAC1,
HEBP2, HELLS, HERC3, HIF1A, HIKESHI, HK2, HM13, HMGCR, HMGCS1, HMOX1, HMOX2, HPRT1, HS3ST1, HSD17B2, HSPA4L, HSPA5, HSPA8, HSPB8, HSPH1, HYCC1, IDH3A, IER3, IFI27, IFI27L1, IFI27L2,
IFNAR1, IFNLR1, IGFBP2, IGFBP4, IGSF3, IL17F, IL18, IL1A, IL1B, IL1RN, IL33, IL36A, IL36G, ILDR2, IMPDH1, INHBA, INPP1, IRAK1, IRF4, IRF7, ISG15, ISG20, ITGA1, ITGB6, IVL,
IVNS1ABP, JPT1, JUNB, JUP, KBTBD2, KCTD1, KIF11, KIF20A, KIF22, KIFC1, KLC1, KLC3, KLF5, KLHL18, KLHL40, KLK10, KLK13, KPNA2, KRT14, KRT17, KRT5, KRT6A, KRT6B, KRT6C, LAD1,
LDHA, LDLR, LIMA1, LIMS1, LLGL1, LMNA, LMTK3, LNX2, LOXL2, LPCAT1, LPO, LRP12, LRRC3B, LRRC59, LRRC8A, LSM12, LXN, LYN, LYPD3, LYPLA1, LYZL1, LYZL2, MANF, MAP2, MAP4K4,
MAP7D1, MAPK13, MAPK14, MAPK6, MAPKAPK3, MAPRE1, MARCKS, MARCKSL1, MARK4, MASP1, MCM10, MCM4, MCM5, MCUB, MDFI, ME3, MELK, METRNL, MICALL1, MID1, MIF, MIS18BP1, MIX23, MKRN1, MKRN4P,
MLLT11, MMP1, MMP12, MMP28, MMP3, MMP9, MND1, MOB1A, MOCOS, MOV10, MPZL2, MRC2, MRPL55, MRPS12, MRPS17, MRPS25, MSMO1, MSN, MST1R, MTFR2, MTHFD1L, MVD, MVK, MVP, MXD1,
MYBL2, MYH9, MYL6, MYL6B, MYO1B, MYO5A, MZB1, NAA15, NCAPH, NCBP2, NCBP2L, NDRG1, NECTIN1, NFKBIZ, NHERF1, NME1, NME1-NME2, NME2, NME2P1, NMU, NOCT, NOL6, NOLC1, NOP56, NQO2,
NREP, NSD2, NSDHL, NT5C2, NT5DC2, NTMT1, NUCB2, NUDT21, NUDT22, NUDT5, NUF2, NUP50, NUP93, NXT1, ODC1, OOEP, OPTN, ORAI2, OSTN, OTUB1, OTUB2, OTULIN, OVOL2, P2RX5, P2RY2,
P3H4, P4HB, PACS1, PAX3, PBK, PBX3, PCLAF, PCSK1N, PDLIM5, PERP, PEX11A, PFKP, PFN1, PGAM1, PGAM4, PGF, PGK1, PGM3, PGP, PHLDA1, PHLDA2, PIAS2, PINX1, PITX1, PKD2L1,
PKM, PKP1, PKP4, PLA2G4A, PLAU, PLAUR, PLCD1, PLD1, PLEK, PLEKHA4, PLIN3, PLK1, PLK2, PLPP2, PLS3, PLSCR3, PLVAP, PMVK, POLD1, POLR1D, POLR3G, POLRMT, PPA1, PPARD, PPIC,
PPIF, PPIL1, PPP1R2, PPP1R2B, PPP1R2P1, PPP2R1B, PPP2R2B, PPP2R5A, PRC1, PRDX5, PRKAG2, PRKAR1A, PRKCD, PRKRA, PRMT3, PRSS12, PRSS23, PRSS27, PRUNE1, PRXL2A, PSAT1, PSMG2, PSORS1C2, PSTPIP2, PTGFRN,
PTGS2, PTHLH, PTTG1, PTTG2, PTTG3P, PVR, PXK, RAB10, RAB20, RAB7A, RACGAP1, RALGPS2, RAN, RAP1GDS1, RAP2B, RARRES1, RASSF5, RBKS, RCOR1, REXO2, RGS4, RHBDL2, RHCG, RHOA, RHOC,
RHOD, RHOQ, RND1, RND3, RNF122, RNF19B, RNF38, RNH1, RPL22L1, RPS6KA4, RRAS2, RRM2, RTN2, RTN4RL2, RUBCNL, RUVBL1, S100A11, S100A14, S100A16, S100A2, S100A8, S100A9, SACK1B, SACK1G, SAMHD1,
SAP30, SAPCD2, SAR1A, SAR1B, SARS1, SAT1, SCD, SCLY, SCN1B, SCNN1B, SDC4, SDF2L1, SEC23A, SEC23B, SELE, SELL, SEPHS1, SEPTIN10, SEPTIN8, SERF1A, SERF1B, SERP1, SERPINB1, SERPINB13, SERPINB2,
SERPINB3, SERPINB4, SERPINB5, SERPINB8, SEZ6, SFN, SFRP2, SGK1, SH2D2A, SHB, SHISA5, SIPA1L2, SIX2, SKA1, SKA3, SLA, SLC16A1, SLC17A7, SLC1A4, SLC25A25, SLC28A3, SLC2A1, SLC30A1, SLC35C1, SLC35D2,
SLC35F6, SLC35G2, SLC43A3, SLC44A3, SLC4A9, SLC52A3, SLC5A1, SLC66A2, SLC6A14, SLC6A6, SLC6A8, SLC7A5, SLCO4A1, SLURP1, SMAGP, SMIM8, SMN1, SMN2, SMOX, SMTNL2, SMYD2, SNAP29, SNX10, SOD2, SORD,
SPC24, SPC25, SPDL1, SPRYD7, SPTLC2, SQLE, SQOR, SRGAP1, SRI, SRSF3, STAC, STAP2, STARD10, STEAP1, STEAP1B, STIL, STK38L, STMN4, STRA6, STRN, STX3, SUCO, SULT2B1, SURF6, SYNGR3,
SYT5, TAF13, TAGLN2, TAX1BP3, TBC1D2, TBC1D30, TBC1D7, TCAF2, TCAF2C, TENM2, TENT5B, TFRC, TGM1, TGM3, THBS4, THSD1, TIMM22, TIMM8B, TK1, TLR2, TM4SF1, TM4SF5, TMED7, TMED7-TICAM2, TMEM125,
TMEM126A, TMEM14A, TMEM171, TMEM190, TMEM40, TMEM45B, TMEM54, TMEM79, TMOD3, TMPRSS4, TMSB10, TMX3, TNF, TNFAIP1, TNFAIP3, TNFRSF10A, TNFRSF10B, TNFRSF10C, TNFRSF10D, TNFRSF12A, TNNC1, TOR1AIP2, TPGS2, TPI1, TPM3,
TPM4, TPMT, TRAF3IP2, TRAF5, TRAPPC2, TRPV3, TSC22D1, TSC22D2, TSLIG3A, TSSK3, TTR, TTYH2, TUBA1A, TUBA1B, TUBA1C, TUBB, TUBB2A, TUBB3, TUBG1, TWF2, TXN, TXNDC17, UBAP1, UBE2D3, UBE2G2,
UBE2M, UBE2N, UBE2NL, UBE2S, UBE2V2, UBFD1, UCHL3, UGDH, UGP2, UPP1, URB2, USP18, USP41P, VLDLR, VPREB3, VSIR, VSNL1, VXN, WDR47, WDR77, WFDC5, WNT10A, WNT5B, WWTR1, YKT6,
YME1L1, YWHAQ, YWHAZ, ZC3H12A, ZDHHC13, ZDHHC21, ZNF207, ZNF296, ZNF668, ZNF706, ZYG11B
